Organism: Homo sapiens
Source: Enrichr library BioPlex 2017
Set type: proteins that physically interact with the named protein or belong to its complex
Resource: http://bioplex.hms.harvard.edu/

Genes (108):
- RBM28 (RNA binding motif protein 28)
- RBM4 (RNA binding motif protein 4)
- RPF2 (ribosome production factor 2 homolog)
- URB2 (URB2 ribosome biogenesis homolog)
- TAF1B (TATA-box binding protein associated factor, RNA polymerase I subunit B)
- RPS8 (ribosomal protein S8)
- CENPV (centromere protein V)
- NOP53 (NOP53 ribosome biogenesis factor)
- FTSJ3 (FtsJ RNA 2'-O-methyltransferase 3)
- DDX51 (DEAD-box helicase 51)
- CENPC (centromere protein C)
- ILF2 (interleukin enhancer binding factor 2)
- NVL (nuclear VCP like)
- ZNF2 (zinc finger protein 2)
- RRP12 (ribosomal RNA processing 12 homolog)
- DKC1 (dyskerin pseudouridine synthase 1)
- DDX54 (DEAD-box helicase 54)
- ZNF668 (zinc finger protein 668)
- CNBP (CCHC-type zinc finger nucleic acid binding protein)
- DHX30 (DExH-box helicase 30)
- DDX50 (DExD-box helicase 50)
- THAP11 (THAP domain containing 11)
- RPL10A (ribosomal protein L10a)
- TUT7 (terminal uridylyl transferase 7)
- KNOP1 (lysine rich nucleolar protein 1)
- STAU1 (staufen double-stranded RNA binding protein 1)
- NOP14 (NOP14 nucleolar protein)
- RSBN1 (round spermatid basic protein 1)
- NAT10 (N-acetyltransferase 10)
- RPF1 (ribosome production factor 1 homolog)
- EBNA1BP2 (EBNA1 binding protein 2)
- RPL37A (ribosomal protein L37a)
- NPM1 (nucleophosmin 1)
- WDR46 (WD repeat domain 46)
- RFC1 (replication factor C subunit 1)
- ZNF184 (zinc finger protein 184)
- FGF8 (fibroblast growth factor 8)
- PDCD11 (programmed cell death 11)
- HERC5 (HECT and RLD domain containing E3 ubiquitin protein ligase 5)
- GPATCH4 (G-patch domain containing 4 (gene/pseudogene))
- RPL14 (ribosomal protein L14)
- SRBD1 (S1 RNA binding domain 1)
- RPL26L1 (ribosomal protein L26 like 1)
- MACROH2A2 (macroH2A.2 histone)
- RRP1B (ribosomal RNA processing 1B)
- ZNF800 (zinc finger protein 800)
- FXR1 (FMR1 autosomal homolog 1)
- ZNF48 (zinc finger protein 48)
- RSL24D1 (ribosomal L24 domain containing 1)
- RPL30 (ribosomal protein L30)
- CCDC137 (coiled-coil domain containing 137)
- GTPBP4 (GTP binding protein 4)
- ZCCHC17 (zinc finger CCHC-type containing 17)
- BRIX1 (biogenesis of ribosomes BRX1)
- RPL32 (ribosomal protein L32)
- POP7 (POP7 ribonuclease P/MRP subunit)
- RPL18 (ribosomal protein L18)
- GNL2 (G protein nucleolar 2)
- DGCR8 (DGCR8 microprocessor complex subunit)
- CEBPZ (CCAAT enhancer binding protein zeta)
- NOC4L (nucleolar complex associated 4 homolog)
- MAK16 (MAK16 homolog)
- MYBBP1A (MYB binding protein 1a)
- REXO4 (RNA exonuclease 4)
- PPAN (peter pan homolog)
- CENPL (centromere protein L)
- CENPU (centromere protein U)
- RMP64 (ribonuclease MRP subunit p64)
- SCAF1 (SR-related CTD associated factor 1)
- MECP2 (methyl-CpG binding protein 2)
- DDX27 (DEAD-box helicase 27)
- WDR3 (WD repeat domain 3)
- DDX24 (DEAD-box helicase 24)
- ZNF512 (zinc finger protein 512)
- RPL18A (ribosomal protein L18a)
- PRR11 (proline rich 11)
- NMNAT1 (nicotinamide nucleotide adenylyltransferase 1)
- RPL28 (ribosomal protein L28)
- RPS14 (ribosomal protein S14)
- RPL4 (ribosomal protein L4)
- POP1 (POP1 ribonuclease P/MRP subunit)
- SPTY2D1 (SPT2 chromatin protein domain containing 1)
- GLYR1 (glyoxylate reductase 1 homolog)
- NSD2 (nuclear receptor binding SET domain protein 2)
- NOL12 (nucleolar protein 12)
- TAF1C (TATA-box binding protein associated factor, RNA polymerase I subunit C)
- ZNF689 (zinc finger protein 689)
- ZNF71 (zinc finger protein 71)
- H1-6 (H1.6 linker histone, cluster member)
- H1-1 (H1.1 linker histone, cluster member)
- FXR2 (FMR1 autosomal homolog 2)
- H1-4 (H1.4 linker histone, cluster member)
- PUM3 (pumilio RNA binding family member 3)
- NOC2L (NOC2 like nucleolar associated transcriptional repressor)
- C8orf33 (chromosome 8 open reading frame 33)
- RPL8 (ribosomal protein L8)
- ZC3HAV1 (zinc finger CCCH-type containing, antiviral 1)
- ZFP62 (ZFP62 zinc finger protein)
- RPL3 (ribosomal protein L3)
- RBM34 (RNA binding motif protein 34)
- RPL7A (ribosomal protein L7a)
- TAF1D (TATA-box binding protein associated factor, RNA polymerase I subunit D)
- NIFK (nucleolar protein interacting with the FHA domain of MKI67)
- DDX31 (DEAD-box helicase 31)
- URB1 (URB1 ribosome biogenesis factor)
- DDX52 (DExD-box helicase 52)
- RPLP0 (ribosomal protein lateral stalk subunit P0)
- NOL6 (nucleolar protein 6)

Set: RRP8
